# 20460173-ImmPortInterferons

Organism: Homo sapiens
Source: Harmonizome dataset GeneSigDB Published Gene Signatures
Set type: PubMedID
Association: gene-PubMedID associations by PubMedID of publication reporting gene signature
Measurement: association by data aggregation

Genes (17):
IFNA21, IFNA2, IFNW1, IFNB1, IFNA16, IFNA8, IFNE, IFNA17, IFNA6, IFNA14, IFNA4, IFNG, IFNA7, IFNA10, IFNA5, IFNK, IFNA13

Study: PMID:20460173
Link: http://genesigdb.org/genesigdb/signaturedetail.jsp?signatureId=20460173-ImmPortInterferons
